# negative regulation of activated CD8-positive, alpha-beta T cell apoptotic process

Organism: Mus musculus
Source: Gene Ontology annotations
Aspect: biological process
Evidence codes: IMP mutant phenotype

Any process that stops, prevents or reduces the frequency, rate or extent of activated CD8-positive, alpha-beta T cell apoptotic process.

Genes annotated directly (2):
- Arg2 (arginase type II): involved in, IMP PMID:27745970
- St3gal1 (ST3 beta-galactoside alpha-2,3-sialyltransferase 1): involved in, IMP PMID:10755614

Identifier: GO:1905403
Synonyms: down regulation of activated CD8-positive, alpha-beta T cell apoptotic process; down regulation of activated CD8-positive, alpha-beta T lymphocyte apoptotic process; down regulation of activated CD8-positive, alpha-beta T-cell apoptotic process; down regulation of activated CD8-positive, alpha-beta T-lymphocyte apoptotic process; down-regulation of activated CD8-positive, alpha-beta T cell apoptotic process; down-regulation of activated CD8-positive, alpha-beta T lymphocyte apoptotic process
Parent terms: is a negative regulation of T cell apoptotic process; is a regulation of activated CD8-positive, alpha-beta T cell apoptotic process
Regulates: negatively regulates activated CD8-positive, alpha-beta T cell apoptotic process
